calcium ion export across plasma membrane
Danio rerio, Gene Ontology annotations

The directed movement of calcium ions from inside of a cell, across the plasma membrane and into the extracellular region.

Identifier: GO:1990034
Synonyms: calcium ion efflux from cell; calcium ion export from cell
Parent terms: is a calcium ion transmembrane transport; is a export across plasma membrane
Aspect: biological process
Evidence codes: IBA biological aspect of ancestor; IGI genetic interaction

Genes annotated directly (3):
- mlnl (motilin-like): acts upstream of or within, IGI with mlnl, mlnr PMID:28242309
- slc8a3 (solute carrier family 8 member 3): involved in, IBA
- slc8a2b (solute carrier family 8 member 2b): involved in, IBA
